liver reticuloendothelial system
Homo sapiens, Harmonizome dataset TISSUES Text-mining Tissue Protein Expression Evidence Scores

Set type: tissue
Association: protein-tissue associations from automated text-mining of biomedical literature
Measurement: association by text-mining

Genes (396):
TNF, GJB6, TLR4, IL6, ALB, GOT1, GOT2, IL1B, MRC1, CD68, CLEC4M, CYP2E1, HMOX1, SLC40A1, EDA, STAB1, TGFB1, CLEC4G, ICAM1, FTL, FTH1, HFE, SOD2, HAMP, LBP,
IL10, DECR1, TF, FASLG, STAB2, FN1, MYD88, ACP3, CAT, IL18, MPO, TLR2, HNRNPM, CLEC4F, IL1A, STAT3, CCL2, CTSD, CD163, PTGDS, PPARA, ALPG, ALPL, ALPP, CD4,
PNP, HMGB1, F8, GBA1, GAL, NFKBIA, CD209, HEXD, GUSB, TLR9, NOS2, PTGS2, TIMP1, TBXAS1, CCL3, ASGR1, GPBAR1, VSIG4, IRAK4, CASP3, LGALS9, LYZ, COL23A1, ITGAM, VCAM1,
TLR3, GLB1, LDLR, IRF3, SCARB1, TFR2, HJV, UACA, IRF6, EDN1, AOAH, CCL13, SORD, PPARG, PLEKHM3, MARCO, MGAT4C, G6PD, MSR1, SELP, RHBDD3, DNTT, CCR2, LRRC3, APOE,
KIAA0753, IFNA4, CD79A, HPX, DUOX2, DUOX1, STARD4, MAPK8, NOS3, LEP, GPX1, AP1B1, GPX5, C5AR1, ICAM3, MMP2, GPT, HMGA2, VWF, JUN, CEACAM6, TLR1, CARD17P, GPX4, APOB,
PCNA, CD40, DPP4, GGT1, CAV1, SELE, DPY19L1, HP, CXCL10, HBA1, CP, NID1, NR1H4, HPR, KCTD9, GSTA3, INS, GSTA4, HBA2, GSTA2, CR1, PLA2G1B, MAN1A2, IDUA, GSTA1,
GLMP, MED31, LY96, F3, CYP1A2, CSRP2, ASGR2, RBP1, SCARF1, CXCL9, GFER, AFP, IKBKB, HADH, TSPO, TNFSF18, UCP2, HOXA1, TNFRSF1A, CXCL8, CD80, CLEC7A, SCARB2, TFRC, CD163L1,
CD86, MMP9, MET, IFNA1, AKT1, IL2, C3, CPAMD8, SLC22A7, CD36, SPP1, TYR, M6PR, F9, GALNS, EDNRA, MMP13, HGF, PYGB, F2, PYGL, ALOX5, PYGM, LGALS3, CD1D,
USP11, GCG, NLRP3, LYVE1, ABCB11, HLA-E, FLVCR1, ST6GALNAC5, CCR5, CYP1A1, SLC6A6, ABCA6, ADCY9, SERPINC1, VEGFA, PKM, HLA-B, LTF, CYBRD1, CD44, RPTN, MAN2B1, WTIP, CHIT1, SERPINE1,
LEPR, SLC10A1, LPL, PPP6R2, ABCA5, AKAP17A, TRIAP1, TBXA2R, ARG1, TFPI, IGFBP3, PRF1, KDR, MX1, PTAFR, CD34, PDCD1, CYP7A1, ALDH2, GUCY2C, CPT1A, AMBP, NPR1, ITIH2, CXCL2,
SIGLEC11, PADI3, LMCD1, PLAT, NT5E, EHD3, EGR1, COL1A2, FASN, OSM, TREM1, LTC4S, FLT1, FGL2, GPX6, ITPKC, PCLAF, GPT2, P2RX7, IGF1, CSF2, CRP, MS4A1, GPX8, ITIH1,
CPS1, CCR1, THBD, SOAT1, IL17A, RNASEH2A, IRAK3, PLG, LHCGR, MMP7, GZMB, BTF3, MAPK9, CALM3, CALM2, CX3CL1, ZBTB25, CALM1, CD81, MRPL12, TNFSF10, IRAK1, RMDN3, PROK1, KLKB1,
DMGDH, IGFBP1, HAVCR2, CXCL5, PDCD1LG2, NLRP4, S100A9, MGST1, CYP2B6, TCIM, CTSS, CSF1, SLAMF7, CXCL16, CES1, TXNDC12, IFT122, MEFV, DGKE, MMP1, SLC11A1, GGT2P, ESAM, LMO3, HEPH,
SCARA5, ESR1, PPIG, HTR2B, MDH1, TIGIT, RPS18P12, RPS18, CLCF1, TFEC, WNT2, RAMP2, FGF16, RPS2, CHRDL2, NLRP1, RTKN, CPD, ZNF224, MCAM, RND3, HHIP, EFEMP1, TICAM2, AATF,
GLG1, CD55, NLRC4, SGO1, AIM2, ESM1, RAC3, RAC1, FZD4, CDH5, EDNRB, DGCR8, JAM3, WRN, DDAH1, CD274, LSS, CEACAM5, NRP1, ENTPD1, TFPI2, ROCK2, TNFAIP3, CD46, IL33,
SRGN, MBTPS1, CDH13, ISG20, CXCR6, IL4R, IFNL3, PKLR, KLK15, MBL2, SREBF1, IRF7, DCN, A1CF, LTB, STAT1, FOXP3, ANXA4, C1orf174, HSPA4, PROM2
